ZNF579 (zinc finger protein 579)
Homo sapiens, ChEA3 tissue library, fibroblast

Content: genes co-expressed with the factor in samples of this tissue

Co-expressed genes (300):
FIMP1, ACCS, CAMK2A, DNAJC8P1, ART4, TEKT3, SNTG1, RAB6D, CHCHD2P6, ADAM3A, FBXL12, HBG1, ZC3H15, PCMTD1, RP11-467I20.3, AP000281.1, P4HA3, THTPA, RP11-254G11.1, RPL31P11, RPL13AP17, CTC-543D15.1, FAM221B, CCT6B, RP11-367E12.4,
PTGDR2, MTMR1, PEX14, GTPBP8, RASGRF2, SPINK1, RP9, RPP14, CHFR, POU5F2, CTB-50L17.14, MINAR2, SEPTIN9, D2HGDH, MUC12, RP11-302I18.1, SPIRE2, WSCD2, PRDM6, NDST3, RHEX, NPAS2, FAABTP, GUSBP2, NUDT22,
PRND, DZANK1, DENND5B, CD40LG, CAPN10, GBP6, NOA1, NOS3, CSNK2A1, DYNLL2, AC000095.12, RP5-1099D15.1, PLA2G7, TRMT10B, C2orf76, GP1BB, AKAP5, RPL10P3, ALDH3A2, NENF, RAD51, ITGAL, DMBX1, CARM1LP, RP11-64B16.2,
AKIRIN2, RMND5B, HOXA4, MEPCE, RCOR1, TAF7L, SEPSECS, RPSAP26, RPL21P119, MRPL20, AK7, BASP1, BOK, UBL4A, GRM6, BRAP, DMAC2, HOXB7, FAH, PHKG2, SOX6, MATCAP1, KIZ, ZNF765, TRIM69,
TRPM3, PGAM5, CEP44, AAMDC, SH2D4A, MARK4, DDRGK1, TMEM14B, FLG2, TSTD2, PPM1F, FKBP2, KLC3, RPL10AP6, PAK4, PPP1R37, SRRM4, EFHB, AVEN, PSTPIP1, RP11-586D19.1, AIDA, NRIP2, COX15, TUFM,
EPN1, OPRM1, CCDC137, MRPL48, PCDHB16, RSPH3, ADCY2, RP11-153I24.5, SMARCA4, ANKS3, NSA2, GFER, RP11-597G23.1, ITGA1, CLEC1A, SHKBP1, CUL2, SUDS3, TEDDM1, TPRKB, GRK6, RPUSD3, SLC60A1, TNPO2, VASP,
RP11-561B11.2, MOG, HSPA4L, JMJD8, CAPS, MOCOS, IL17RA, TUSC1, KCTD18, RNASEK-C17orf49, PDP2, QTMAN, PGAM1, PTCD1, AREL1, C22orf46P, RP13-585F24.1, SCNN1A, GAPDHP72, CROCCP3, MAP3K1, MCUR1, TEN1-CDK3, RP11-475C16.1, FBXO44,
TNFAIP8, FUZ, CREBL2, RPS13P2, CDKL5, ZNF764, CRTC1, TRMT2A, P2RX5-TAX1BP3, TYW2, GNB1L, TRAF3, ZBTB7A, PHLDB3, CDC14B, ZNF713, SLC12A8, UBA52, ETFDH, OTUD5, GFOD3P, SYTL3, RP11-290O12.1, CDK11B, AC074019.2,
PLEKHA3, C11orf68, VARS2, SPACA6, MYO15A, ANKRD19P, KCNMB1, SLC25A24, PSME4, ACKR2, SUGP2, DNAH17, AUNIP, BRD4, MYLIP, SEC14L6, MED29, KSR2, WIZ, SCARF1, CHERP, PDE1B, ARL17B, CREB3L1, CCNI,
PDHX, MGAT5B, RP11-44D5.1, FAAP20, DNAAF10, CFAP70, FAM216B, DIP2A, CUX1, MED25, ZNF829, HSD17B13, KCNN3, AC008132.13, SSU72, HNRNPUL2, ATXN7L1, PHLDA3, HOMEZ, GPR155, TRIM36, ARID3A, LINC03042, CYTH4, OPN3,
LAT2, SIX1, BLOC1S4, CCNL2, EML5, RTN4, ST6GAL2, CD33, AC005154.7, SLC8B1, VPS26B, AKT2, STK16, SPATA2, RNF215, MUM1, SNAPC1, EMC3, SLC7A6, C12orf60, PDLIM1, TOLLIP, RP11-229P13.2, PHF13, STMND1,
GATAD2A, CBX3, LRRC37BP1, GRAMD1B, STAU1, HINFP, C12orf57, SLC19A1, MTCP1, FAM185A, MYL9, PARD6G, NLN, RPSAP48, PACS2, GRIN3B, CC2D2A, RABEP2, IFFO1, CISD3, CCDC27, TMEM97, NLRC3, SLC35A3, UBXN11
